Organism: Mus musculus
Source: miEAA, miRWalk GO mature

microRNAs (9):
mmu-miR-184-3p, mmu-miR-34b-5p, mmu-miR-9-5p, mmu-miR-541-5p, mmu-miR-340-5p, mmu-miR-124-3p, mmu-miR-136-5p, mmu-miR-362-5p, mmu-miR-26a-5p

microRNA set: GO0050769 positive regulation of neurogenesis
